GO term: regulation of glycolytic process
Species: Saccharomyces cerevisiae S288C
Database: Gene Ontology annotations
Description: Any process that modulates the frequency, rate or extent of glycolysis.
Identifier: GO:0006110
Synonyms: regulation of glycolysis involved in cellular glucose homeostasis
Parent terms: is a regulation of purine nucleotide catabolic process; is a regulation of generation of precursor metabolites and energy; is a regulation of carbohydrate catabolic process; is a regulation of ATP metabolic process
Regulates: regulates glycolytic process
Child terms with annotated genes: positive regulation of glycolytic process (1)
Aspect: biological process
Evidence codes: IBA biological aspect of ancestor; IEA electronic annotation; IGI genetic interaction; IMP mutant phenotype; NAS non-traceable author statement

Genes annotated directly (6):
- RAP1 (DNA-binding transcription factor RAP1): involved in, IGI with GCR1 PMID:15300680; NAS PMID:8508768
- YLR345W (bifunctional fructose-2,6-bisphosphate 2-phosphatase/6-phosphofructo-2-kinase): involved in, NAS PMID:15494396
- GCR2 (Gcr2p): involved in, IMP PMID:11333224; IMP PMID:2247062; NAS PMID:8508768
- GCR1 (transcription regulator GCR1): involved in, IMP PMID:10510295; IMP PMID:11333224; IMP PMID:3547083; IMP PMID:7808400; 1 more
- PFK27 (6-phosphofructo-2-kinase): involved in, IMP PMID:8861205; IEA
- SNF4 (AMP-activated serine/threonine-protein kinase regulatory subunit SNF4): involved in, IBA

Complexes and other annotated entities (2):
- RAP1-GCR1 transcription activation complex: involved in, NAS PMID:8508768
- RAP1-GCR1-GCR2 transcription activation complex: involved in, NAS PMID:8508768

Further genes annotated to more specific terms (1):
TYE7
